microRNA set: Epha5
Species: Mus musculus
Database: miEAA, miRTarBase mature

microRNAs (2):
mmu-miR-7b-5p mmu-miR-466h-3p
